# SIX6 (SIX homeobox 6)

Organism: Homo sapiens
Source: ChEA3 tissue library, urinary
Content: genes co-expressed with the factor in samples of this tissue

Co-expressed genes (300):
KLK15 LHX9 KLK3 SLC38A8 PVALB HEPACAM2 TRGC1 ASCL4 GPRC6A LAMB4 INSYN1 INPP5J PSKH2 CFTR GALNT17 MUC20P1 FOXI1 AVPR1A PSG5 PGGHG OXGR1 RHCG DMRT2 CPLX1 ERP27
ODAD3 MARCHF11 AC005077.14 OR13E1P PSG9 CLNK CEND1 KIT TLX2 OR13J1 UBE2QL1 ATP6V0D2 CKMT1A TMEM38A OR1N1 CPXM2 SORCS2 PACRG CTD-2021A8.3 NKX6-1 CPT1B SLC16A11 LL0XNC01-37G1.2 PIP RTL9
PLA2G4F MUC20 LHFPL7 KLK1 NRG3 OR51A4 SYT17 HAGHL SYT13 MMP26 HCN2 RHBG SLC26A7 RP11-748L13.2 LRRTM1 SRRM3 LIN7A ATP6AP2 DUSP15 CTNNA2 RP11-380D15.2 ARAP1 RP3-474G15.1 SYNGR3 SCIN
KRTAP5-3 MYRIP PRKCD STAP1 C3orf18 WFDC2 KLK2 STAC2 ANKRD29 KLK4 OR51F5P ARL6 CTB-31C7.3 ATP6V0A4 OR1L8 CA2 ENTPD2 MAG EEF1A1P11 RP11-299H22.3 SNTB1 ENTREP1 CEL NAT16 ATP2B2
CTD-2651B20.2 EBF2 CALHM4 RCAN2 PLA2G6 TMEM8B YBX2 ATP6V1A ODAM SLC49A3 ZDHHC23 PPM1L MC3R DNASE1 RP4-738P15.4 LYNX1 MTATP6P24 CRACR2B OR51G2 TBC1D14 FAM13C POU2AF3 PYGM SHOC1 STIM1
TP53INP2 PYY COQ10A TMEM213 TNIK OR51S1 ATP1A3 NALF2 EIF1P2 LONRF2P2 SPMIP6 GAS2L1 CHCHD10 RP11-622J9.1 FBXL16 CKMT1B OTUD7A SPTBN4 VN1R53P RP11-690G19.4 ABCA2 ATP6V1G3 ST8SIA5 AC002984.2 OR51A8P
PDE4A CLLU1-AS1 CA12 TBC1D24 TMBIM7P RNF152 SCNN1A PCNPP4 B4GALNT3 KIF13B RP11-136I13.2 TBC1D1 SYT7 OR51T1 RP3-401D24.1 LHB PHKA1 FAM13A NDUFA6 AMPD3 PLAGL2 OR52Y1P OXCT1 GRAMD4 LL0XNC01-16G2.1
AC119403.1 SCOCP1 HSD11B2 PCNX4 SALL4P7 TTLL6 MMP24 CYP3A7-CYP3A51P TRGC2 PFKM CLCN1 GOT2 TAS2R42 RP11-404P21.8 SEZ6L2 KLKP1 CHKB-CPT1B CYP39A1 ZC2HC1A NSUN7 ATP6AP1 SLC5A4 KCNQ1 GCGR RP11-404K5.2
PPP2R5A POU6F1 CTB-60B18.10 ATP6V1B1 DAB2IP NRXN3 KNDC1 SGSM1 CYCS GOLGA2P3Y F7 KCNN1 COX7A1 SLC27A1 PAK6 ABHD3 ST3GAL6 IL17REL GBA2 SYCP2 GRPEL2P2 SSC4D COL11A2 COX7B RALGPS1
PXK LTK SLC52A3 MAP2 GADD45G TESMIN BCL2L13 BAIAP3 CMTM4 HMGB3P2 RP11-59D5__B.3 SPARCL1 EPOR PLA2G3 SLC2A12 FNDC5 RPEP6 VEGFB SCG3 PLEKHB1 SYNGR1 ME3 KRT8P23 RP11-787D11.1 RP11-566K19.5
MOB1B VN1R90P SACM1L GSE1 KCNMB2 MAMDC4 LRP5L ATP6V1C2 SDC2 TMEM151A EEPD1 LRRC14B MYZAP RP11-326A19.5 RORB KIF21A SLC6A16 LYSMD2 SNAI1P1 AC092646.2 ATP13A5 IDH3A CCDC50 DBX1 TRIM74
TRIM75 TFCP2L1 RP11-143E21.1 ARNT2 ALG12 CTTNBP2 ACSS3 SREBF2 GPR4 STRCP1 SCAMP5 NDRG4 RLN3 CTA-246H3.11 GPNMB EIF3KP2 TMEM143 NPTN SLC25A4 SLC25A35 CHKB FAM234B CTD-2021A8.2 FBN3 MPV17L2
